Organism: Homo sapiens
Source: Enrichr library DSigDB
Set type: genes related to a drug: targets, kinase assay hits, perturbation signatures and literature links
Resource: http://tanlab.ucdenver.edu/DSigDB/DSigDBv1.0/

Genes (34):
- CASP3 (caspase 3)
- CBX1 (chromobox 1)
- CREB1 (cAMP responsive element binding protein 1)
- CYP1A2 (cytochrome P450 family 1 subfamily A member 2)
- CYP1B1 (cytochrome P450 family 1 subfamily B member 1)
- CYP2C19 (cytochrome P450 family 2 subfamily C member 19)
- EHMT2 (euchromatic histone lysine methyltransferase 2)
- FEN1 (flap structure-specific endonuclease 1)
- FGF2 (fibroblast growth factor 2)
- FGF5 (fibroblast growth factor 5)
- FGF7 (fibroblast growth factor 7)
- FGFR2 (fibroblast growth factor receptor 2)
- GLS (glutaminase)
- HSD17B10 (hydroxysteroid 17-beta dehydrogenase 10)
- IL10 (interleukin 10)
- IL12B (interleukin 12B)
- IL6 (interleukin 6)
- KMT2A (lysine methyltransferase 2A)
- MAPK1 (mitogen-activated protein kinase 1)
- MAPK3 (mitogen-activated protein kinase 3)
- MPHOSPH8 (M-phase phosphoprotein 8)
- PIN1 (peptidylprolyl cis/trans isomerase, NIMA-interacting 1)
- POLK (DNA polymerase kappa)
- PTGS2 (prostaglandin-endoperoxide synthase 2)
- RECQL (RecQ like helicase)
- SIRT1 (sirtuin 1)
- SIRT3 (sirtuin 3)
- SIRT5 (sirtuin 5)
- TDP1 (tyrosyl-DNA phosphodiesterase 1)
- TNF (tumor necrosis factor)
- TP53 (tumor protein p53)
- USP1 (ubiquitin specific peptidase 1)
- USP2 (ubiquitin specific peptidase 2)
- VDR (vitamin D receptor)

Set: suramin CTD 00006822
